Organism: Rattus norvegicus
Source: Rat Genome Database disease ontology annotations
Evidence codes: ISO sequence orthology; ISS sequence or structural similarity

Genes annotated directly (1):
- Gan (gigaxonin): ISO from OMIM; ISO from ClinVar PMID:11062483; ISS from MouseDO

Disease: giant axonal neuropathy 1
An axonal neuopathy that is characterized by progressive motor and sensitive peripheral, central nervous system neuropathy, with axonal loss and giant axonal swellings filled with neurofilaments, and has material basis in autosomal recessive inheritance of homozygous or compound heterozygous mutation in the gigaxonin (GAN) gene on chromosome 16q23.
Identifier: DOID:0090068
Synonyms: GAN1; giant axonal neuropathy 1 (GAN1); giant axonal neuropathy 1, autosomal recessive; giant axonal neuropathy, autosomal recessive
Parent terms: is a autosomal recessive disease; is a Giant Axonal Neuropathy
